Organism: Mus musculus
Source: MSigDB 2026.2.Mm, Mammalian Phenotype Ontology

Members (141):
a, Adcy3, Adipoq, Adipor1, Adipor2, Adra1b, Adrb3, Agpat1, Agpat2, Akap9, Akt1, Alkal2, Alkbh7, Angptl8, Ar, Arhgef11, Arid5b, Arl6, Arrdc3, Arsb, Arv1, Asnsd1, Bcat2, Brs3, Bsx,
C1qtnf9, Camk2b, Camkk2, Ccl2, Cd36, Cebpb, Cep19, Chd7, Clock, Clps, Cltrn, Cnot3, Cnr1, Col1a1, Col2a1, Cpe, Creb3, Crebbp, Ddr2, Dgat1, Dgki, Dnajc3, Dok1, Drd3, Duox2,
Eif2b5, Enho, Esrra, Foxo1, Fto, Ghr, Gm26330, Gnas, Gpam, Gpm6a, Gpr12, Gpr21, Gpr37, Gpr39, Gpr50, Grm8, Gsk3a, Hacl1, Hmga2, Htr2c, Idua, Il18, Il1r1, Irs1, Irx3,
Kat6b, Kdm3a, Klf3, Ksr2, Ldlr, Lep, Lepr, Lgals12, Lmna, Lrrn3, Lypd3, Maf1, Mapk8, Mark2, Mc2r, Mc3r, Mc4r, Mchr1, Mmp14, Mogat2, Mrap2, Mstn, Ncor1, Ncor2, Nhlh2,
Npy1r, Nsun2, Oprm1, Pck1, Pcna, Pde3b, Pfas, Pgap4, Pip4k2b, Pknox1, Plin1, Pnlip, Pnrc2, Ppargc1a, Prep, Prkar2b, Prlhr, Ptpn1, Pyy, Rbl1, Rdh1, Retsat, Rgn, Sat1, Scd1,
Sdc3, Sertad2, Sis, Slc30a7, Slurp1, Slurp2, Sox9, Terf2ip, Tlr4, Tnf, Tsc22d3, Tsn, Umod, Wdr11, Zeb1, Zfp217

Gene list: MP_ABNORMAL_PERCENT_BODY_FAT_BODY_WEIGHT
more or less fat, relative to controls, expressed as a percentage of total body weight
Exact source: MP:0005457
